microRNA set: NONHSAG013871
Species: Homo sapiens
Database: miEAA, NPInter mature

microRNAs (4):
hsa-miR-433-3p, hsa-miR-184, hsa-miR-129-5p, hsa-miR-376c-3p
